Organism: Homo sapiens
Source: Enrichr library Rummagene kinases
Set type: gene sets mined from supplementary tables of open-access papers
Resource: https://rummagene.com/

Genes (47):
ASH1L DNAJC6 CD109 PCDH17 MAN1C1 RNF144B KAT6B FBN1 HIF1A KAT6A ACVR1C PNPLA8 TICRR MBD5 PLXNA3 MAGI1 SYNGAP1 LHX8 ZZEF1 MYO5C PRKCSH GARIN5A PROX1 NOTCH2 CCDC15
TFAP2A INPP1 RAD54L2 ATP1B2 YWHAG KIF14 BMF MNMIP1 TP53BP1 MON2 DNMBP ATOSB CYP1B1 CPLANE1 FGF12 EFNB3 FRY TP53INP2 TCN2 EBF4 TAOK1 CDKL5

Gene set: PMC4111730-rna-10-1017-s01.pdf-16-RIPK1 RIPK1
Study: PMC4111730
